Organism: Mus musculus
Source: TFLink, small- and large-scale evidence (part 3 of 3)

Targets, continued:
Cmtr2, Or10a3b, Aftph, Ndufb5, Ndufa5, Or51f23, Septin2, Enox1, Foxo3, Smim14, Stk40, Mrps18c, Aak1, Sh2b3, Mlycd, Nucks1, Chrng, Hist1h2ap, Gm10392, Cdca3, Noc2l, Arpp19, Rtkn, Acadvl, Fbxo45,
Phf21b, Gm7073, Ecm1, Sgms2, Gm973, Irag2, Usp2, Igkv10-94, Gadd45b, Hs3st1, Lrig2, Skap2, Sos2, Ubap1, Hnrnpu, Ndrg3, Pcgf3, Kyat1, Tmem87b, Myh10, Bcl2l13, Ankrd45, Plec, Ahcy, Gskip,
Ddx28, Lrrc24, Elac1, Smpx, Adam23, Gm10837, Msto1, Pgap2, Arl2bp, Ptprn2, Vps37c, Mast2, Asb8, Noa1, Micu2, Kdm4d, Rps6ka3, Mtdh, Kat5, Agpat5, Ptger2, Tars2, Pabpc4, Try10, Epn2,
Ighv5-4, Commd2, Axdnd1, Faap20, Mlip, Gm42543, Sart1, Prnp, Ghitm, C8g, Kitl, Pex13, Chd6, Ddah1, Kantr, Cracr2a, Dop1b, Impdh1, Nfe2l1, Rpl14, Ighv3-5, Cradd, Dnase1l2, Auts2, Mdh1,
Sema4b, Zfp35, Eif1, Ttc22, Aars2, Ltbp2, Hic2, Klhl35, Mrrf, Pithd1, Gml, Nsun2, Brix1, Rpp25l, Arhgef7, Gramd1a, Dpagt1, Tmem82, Trmt44, Chkb, Or10aa1, Pkig, Scap, Tas2r105, Rap1a,
Slc6a21, Fam193a, Gclm, Ubac2, Pcmtd2, Slc30a4, Saal1, Mettl8, Rab3a, Enpp4, Lmnb2, Abca3, Cdkl2, Pou6f1, Mrps27, Plb1, Dusp7, Tab2, Hebp1, Zfp30, Gm10801, Zfp93, Rnf167, Kbtbd11, Ndufb10,
Capstert, Ndufaf2, Kctd6, Or12e8, Cpne3, Tial1, Yrdc, Tsen54, Mycbp, Baz1a, Pik3r5, Dnttip1, Golim4, Fbxw8, Rpp30, Mettl17, Txndc11, Apobec1, Mtm1, Smarcc1, Gatad2b, Tpx2, Ccdc61, Psmb3, Parp3,
Rcan1, Nup205, Vti1a, Gtf2h2, Mgat5b, Atp5mc1, Gga3, Tax1bp1, Gga1, Mtmr14, Copb2, Milr1, Clec2i, Acsm2, Zeb1, Man2b1, Mrpl45, Nup85, Abhd15, Hspb6, A730071L15Rik, Mdm4, Vps26b, Ctso, Caml,
Dcp1a, Nbn, Tmx3, Mak, Tor4a, Pikfyve, Txn2, Fundc2, Api5, L3mbtl3, Ighv6-4, Thop1, Klf13, Klc4, Sacm1l, Pfkl, Cdkn1c, Ccdc71, Stau2, Rps27a, Rars2, M6pr, Fgf16, Dclre1b, Ppip5k1,
Prkd3, Ctcf, Cd3g, Ccdc92b, Tesk2, Acap2, Actr3, Cnp, Zc3h4, Kif20b, Hmox2, Fth1, Trappc6b, Mr1, Brme1, Ate1, Mrps7, Nars1, Mkrn3, Polb, Dtwd1, Phf10, Dolk, Mrpl41, Vps37b,
Cope, Pds5a, Scfd1, Kyat3, Fnip2, Casc3, Snupn, Gm21738, Rpl7l1, Mul1, Minpp1, Tph1, Cul5, Kpna2, Itpripl1, Edc4, Erbb3, Rhbdf2, H2-T10, Or6c70, Golga5, Usb1, Grn, Rbms1, Zfp54,
H2bc4, Ppp2r3c, Cby1, Khdc4, Esrp2, Tmem256, Gm20458, Rhobtb3, Zbtb49, Dnai2, Pdcl3, Ywhah, Tfdp2, Zmynd8, Calu, Ceacam1, Dqx1, Topbp1, Uhrf2, Vcf1, Palld, Gnmt, Mroh1, Sgpp1, Dcaf15,
Ighv1-7, Pxmp2, Ccnh, Phf24, Galc, Carmil1, Atf6, Pigc, Zkscan7, Trpm7, Zfp946, Zmpste24, Nvl, Tmem88, Nt5c3, Ddx47, Bbs4, Fam131a, Or5w16, Ms4a14, B3galt6, Or5an9, H2ac10, Aox3, Orc5,
Mapkap1, Jph4, Mtnap1, Edrf1, Sh3d19, Pex12, Drd4, Lctl, Styx, Tmem208, Clasrp, Slc22a5, Zmynd12, Ighv16-1, Tacc2, Gad1, Iglv1, Mpzl1, Hdhd2, Prox2, Arhgap22, Tmem35b, Sdhaf4, Pllp, Kti12,
Igkv14-126, Lratd2, Atxn2, Exosc8, Saysd1, Tmprss11a, Lca5l, Lemd2, Poldip2, C1qbp, St3gal5, Mob1a, Iba57, Calm2, Cadm4, Capn15, Tmem39a, Fcrl5, Afap1, Zfp763, Tmem147, Gfi1b, Arid4b, Denr, Hacd3,
H2bc18, Ash2l, Ccni, Aldh6a1, Mcrip1, Or5b124, Tada3, Tmem50a, Emc8, Foxp1, Htatsf1, Fmc1, Anp32a, Heatr1, Zbtb7b, Slc61a1, Spry1, Thoc3, Synj2bp, Bod1, Polr2l, Dis3, Slc1a1, Pbld1, Zswim6,
Snx6, Osbpl11, Yeats4, Sertad3, Igkv8-27, Dld, Svil, Creld1, Aicda, Washc1, Stat3, Dgcr2, Cryzl2, Pgbd5, Mansc1, Krtap9-5, Cep350, Or51m1, Cdc40, Polr1has, Chpf, Oit3, B4galnt1, Bahcc1, Manea,
Eef1d, Dpy19l3, Slc30a9, Spice1, Prpf6, Plk1, Fam53c, Zmynd19, Il12a, Sirt3, Birc5, Dpm2, Cnep1r1, Dennd4b, Eif5b, Pcgf6, Gpalpp1, Nsa2, Serpina3j, Anapc7, Slc39a4, Tm9sf1, Zfp426, Upf2, Dohh,
Cfap65, Zcchc17, Abhd17a, Cox6b1, Cimap3, Klhdc10, Ighv10-1, Zfp64, Col26a1, Ccdc6, Klhl9, Caap1, Cdca7, Tbcc, Dazap1, Taf9, Gh, Rfc5, 2310033P09Rik, Puf60, Bicdl1, Cdk14, Utp15, Dcaf11, Zfp174,
Gm10718, Naa60, Snx21, Ube2k, Sfi1, Mysm1, Trim34b, Mpv17l, Apmap, Nup188, Zfyve27, Nlgn2, Cdt1, Hrob, Wiz, Crip1, Fabp5, Rc3h2, Cdk7, Mgat5, Otud5, Six5, Exosc1, Bscl2, Tmem80,
Trp53inp1, Eif2b1, Gpn1, Ell3, Krtap19-5, Rbm12b2, Pspc1, Skint2, Mob4, Rab11a, Zmym5, Nfatc3, Slc25a29, Wipi1, Psme2, Adam33, Wdr59, Mcfd2, Iqgap2, Rhoq, Slc72a1, Tdp2, Rnf34, Me1, Slc25a27,
Castor2, Ing5, Rabgap1l, Cflar, Pcf11, Trav7-6, Gdap2, Rptor, Zfp617, Tmtc3, Sympk, Snx15, Myo9b, Eif2d, Zkscan8, Pam, 1700020L13Rik, Strbp, Tatdn3, Ccnjl, Zeb2, Sirt2, Zbtb43, Rpa1, Ighv7-1,
Arl6ip1, Pinx1, Wdr43, Aptx, Bora, Zer1, Dynlt2b, Zfp335, Bfsp2, Krtap9-22, Cnot4, Pigf, Taar9, Zfp639, Sv2b, Slc20a1, Or5p50, Orc4, Mapk8, Btbd7, Trip10, Acad12, Or7a40, Gnat2, Rps23rg1,
Odf2, Moxd1, Slc16a3, Kdg4, Zkscan3, Zfp983, Mgat4b, 4933427D14Rik, Hps1, Mcoln1, Ighv1-54, Sucla2, Dennd5b, Or5h26, Ppp2r5e, Slc44a4, Ifitm1, Enox2, Ccm2, Rasa1, Rbm43, Rab22a, Lyl1, Ccnj, Myl12b,
Nbea, Nkrf, Mllt11, Clk1, Snrpc, Usp48, Vamp8, Raf1, Rpl9-ps1, Rexo5, Cntrl, Chst3, Abcd3, Pagr1a, 1700020N01Rik, Pde3b, Atf4, Zfand1, Stard4, Ipo7, Fam161a, Fbxo11, Cfap44, Map3k1, Faf2,
Vta1, Agtpbp1, Katna1, Jun, Kptn, Pyroxd1, Arid2, Chtf8, Brms1l, Mvb12a, Ccdc77, Ccp110, Jam3, Mybpc2, Gtf3c3, Alpl, Ca2, Elk4, Klf17, Snx4, Ambra1, Herc4, Dnajb6, Fam72a, Eno4,
Shisa5, Bclaf3, Pop5, Hcfc1, Pde1a, Atxn1l, Mpv17l2, Psmb6, Cul7, B4galt7, Ighv9-3, Rnf207, Daxx, Trim13, Sh3tc1, Emc7, Cycs, Ogfod3, Per2, Clec12a, Piezo1, Rbks, Mtg2, Lrrc34, Gfm1,
Fnip1, Arhgap39, Ms4a1, Rps6ka5, Or5ap2, Pla2g12b, Gm20431, Lca5, Zfp882, Necap1, D5Ertd579e, Eif2s2, Cacnb3, A930009A15Rik, Trim56, Actbl2, Tsfm, 4921504E06Rik, Tdrd3, Rprd2, Ndufaf6, Otud4, Fer1l5, Tesmin, Nobox,
Snx18, Rnf168, Ftl1-ps1, Flt1, Bag4, Pex26, Clec4n, Rpl22, Kdelr1, Igkv3-1, Tmem268, Nemp2, Fam167a, Cdpf1, Fa2h, Myadm, Cep162, Lcorl, Sfswap, Aarsd1, Grpel2, Qdpr, Ca9, Ctxnd1, Slfn8,
Lpar2, Hif1a, Pde12, Rassf1, Col23a1, Degs2, Rps10, Tars1, Agpat3, Rnf5, Napa, Gripap1, Tbc1d22a, Lad1, Phactr4, Nmnat3, Sec61a1, Chek1, Kif28, Mrpl44, Or52k2, Snx14, Hsd17b8, Ctnnb1, Upf3b,
Ripk3, Vmn2r108, Cnot2, Tmco1, Septin14, Rpn2, Adgrl2, Mast1, Ccr6, Zfp944, Ecpas, Slc25a42, Katnal1, Tmem160, Ptp4a3, Cdc16, Tnfsf4, Ints8, Vcpip1, Kdm2b, C2cd5, Pif1, Ric8a, Thumpd2, Eml5,
Ube2n, Washc3, Cep131, Rsl1d1, Ccdc127, Tmem135, Tubb4b, Ppp4r4, Mapk10, Nufip2, Tut7, Nav1, Cep68, Zfp184, Robo3, Nt5dc1, Tln1, Dnajc21, Dzip3, Slc35b1, Camta2, Trim9, Btbd10, Sapcd1, Zwilch,
Rasal3, Gm19684, Aasdh, Serpinb8, Ddx39b, Polr1h, Pigq, U2af1, Arhgdib, Naa40, Gls, Efhc1, Qtrt2, Tex47, Pnpla7, Rasgef1c, Desi1, Tnfaip8, Palb2, Dcph1, Cacna1b, Lpin2, Adrm1, Serpind1, Sting1,
Tube1, Nipsnap3b, Ppme1, Rxfp1, Smg5, Trem1, Or4k38, Sae1, Gzf1, Dnaja1, Glipr2, Cep85, Atf7, Klhdc7b, Gpr171, Vmn1r23, Ngrn, Tmod3, Or12e10, Socs3, Tut4, Ubl7, Cgref1, Ssc4d, Mynn,
Or10c1, Cebpzos, Bcdin3d, Mtx1, Cd200r3, Clip3, Bub1b, Hnrnpa3, Crot, Ube2t, Arhgap23, Slc6a15, Wwp1, Cbr2, Pigs, Slc4a1ap, Iqcc, Adamts9, Gm17617, Sugp1, Cimap2, Smad3, Rsbn1, Gm10941, Tmem170,
Rpl3, Pfkfb4, Wdr11, Jagn1, Ensa, Ube2e1, Rnf181, Plekhb2, Adat3, Spns1, Neil2, Kif2a, Gorasp2, Tmem263, Slc35g1, Arhgap18, Klrg2, Ssbp3, Patl1, Ap5b1, Dnal1, Fndc3c1, Csnk1g3, Sh2b1, Vpreb1a,
Ung, Gpsm1, Iglc2, Sgsm2, Gm10382, Ccdc134, Nans, Ankzf1, Zfp707, Krcc1, Xndc1, Cd69, Lrrc1, Zc3h12b, Nudt22, Rabl3, Tmed7, Mtss1, Ppib, Eif3a, Krtap1-5, Abt1, Kctd5, Tmem245, Mtmr3,
Nubpl, Rrp7a, Rfx3, Chadl, Igkv1-117, Rfxap, Cic, Epc1, Pex1, Hdac10, Copa, Itgb1, Nek3, Ash1l, Cntrob, Ift52, Erc1, Clec2d, Med19, Zfp653, Dus2, Ptgs1, Thoc2l, Yju2, Atp6v1h,
Tmem79, Mrpl22, Fam161b, Tmem248, Cad, Msh4, Gm4553, Dis3l, Atp6v1b2, Cfap36, Gnaq, Dpf2, Gprasp3, Pou2f2, Ttyh2, Pip5k1c, Fbxo22, Rhbdl1, Ndufa3, Rdm1, Ms4a10, Cmtm4, Smpd3, Hs2st1, Arhgef10,
Anks3, Gtf2h4, Melk, Hpse, Tmem26, Cdipt, Sec22c, Adra1a, Nudt16, Igkv4-71, 2310003L06Rik, Dbnl, Usp33, Pdlim7, Stk24, Coq9, Grk5, Lurap1, Srsf11, Rbm47, Pisd, Pianp, Pdcd2, Zfp41, Hycc2,
Mt2, Tmppe, Meltf, Gys1, Gmcl1, Or8g54, Tinf2, Tomm22, Unc45a, Ppp1r16a, Nkd2, Wipf1, Gk, Vmn2r116, Coq2, Ift25, Pdcd11, Mest, Nudt6, Atp10a, Kdm5b, Fastkd1, Lsm3, Cyb561d2, Sh3bp5l,
Atg7, Cdc23, Wdr47, Aox1, Cct8, Lonp2, Arb2a, Prepl, Bzw1, Ighv11-2, Smg9, Entpd1, Itfg2, Suco, Pot1a, Usp21, Gtpbp2, Clec4g, Zfp961, Ckmt1, Psmd6, Ppid, Rprd1b, Dnmt3a, Clba1,
Chrac1, Amdhd2, Pard6g, Egr2, Hormad2, Dhcr24, Prdx3, Vmn2r63, Brf2, Arid1b, Sypl1, Rpl19, Retreg3, Snu13, Klhdc2, Zfp771, Kbtbd4, Gsdmd, Atad1, B3gnt2, Plpbp, Vps4a, Paxbp1, Wrap53, Sphk1,
Pgpep1l, Crtc1, Trim28, Rspry1, Itgb3bp, Ptpn18, Ldb1, Ppp3cc, Zfp384, Hhatl, Yipf5, Sdc4, Zfp560, Kbtbd7, Pex16, Ap2s1, Cdc20, Tmem54, Ilf3, Napepld, Pmm1, Ap3m1, Sgcd, Tex264, Cox16,
Atxn7l1, Mroh7, Rhbdl3, Engase, Or4e2, Traj32, Uchl3, Tbc1d17, Col4a5, Psma5, Icam2, Esr1, Clec1a, Exoc6b, Mthfr, Sirt1, Ranbp9, Zdhhc16, Hsh2d, Gpr132, Gckr, Mast3, Ufsp1, Hspe1, Nfe2l2,
Dab1, Bdh1, Cks2, Arpc1a, Trappc2l, Rce1, Ddx27, Gabpb1, Drp2, Epha6, Phf12, Chst12, Birc3, Rere, 9130230L23Rik, Trim68, Pdxdc1, Cat, Rps17, Adgrl4, Slc2a1, Atp5mj, Ddi2, Sun2, Zbtb39,
Tmem260, Snx9, Tti2, Eif2ak3, Itga6, Rer1, Eno3, Dnajc13, Rnf13, Commd9, Oosp1, Gipc1, Psmc4, Tenm4, Usp15, Ugt1a1, Lyzl6, Wdr89, Aunip, Krtap24-1, Atf2, Tmem25, Rnpep, Slc43a2, Hjurp,
Ctps2, Phf7, Nup42, Yars1, Zfp959, Dbt, Cyp4v3, Shpk, Or51a7, Serpina3f, Rpl18, Cct4, Cd40, Syne3, Tigd3, Retreg1, Tfap2b, Btaf1, Mis18bp1, Mx1, Ca1, Cfap20, Cox14, Gabbr1, Gm10722,
Zfp317, Calr, Ccdc42, Gcn1, Ackr5, Vmn1r13, Usp4, Creld2, Coa5, Clcn1, Hdhd3, Pink1, Hmgb1, Mroh8, Akt1, Ing3, Phf19, Tex2, Mad1l1, Zbtb3, Mybpc1, Fbxl3, Neil1, Nkapd1, Slc37a3,
2410002F23Rik, Lcp1, Cyb5d1, Tom1l2, Sec22a, Gm28043, Trim2, Lrch2, Rfx2, Park7, Rps6ka2, Cd28, Slc49a4, Or12e14, Ddit4, Lrriq4, Nkap, Dnah1, Secisbp2, Map3k14, Ighv1-24, Mkks, Mark3, Sav1, Nol7,
Mtnd4l, Tfdp1, Slco3a1, Alkbh5, Slc5a11, Nop56, Rab2b, Ighd1-1, Dennd1b, Fus, Or5b113, Peds1, Kif13b, Slc35b2, Gm4131, Ube2l6, Lin28a, Mrpl13, Grik2, Ighv2-9, B3galt2, Gucy1a2, Or8k3b, Rab7, Map3k11,
Atad3a, Zfp708, Cers6, Btbd9, Smg8, Ppcdc, Tram1, Ccdc73, Nrgn, Rsad2, Baiap3, Paox, Snrnp27, Fbxw4, Eqtn, Fkbp5, Fchsd2, Crem, Tie1, Eapp, Cse1l, Tcirg1, Asic5, Tmem65, Slx9,
Pde8a, Larp1, Pet117, Ssrp1, Trmu, Rbm12, Atp11b, Cyp7a1, Tmem259, Elovl5, Cfap70, Ephb6, Potefam1, Traj33, Wdr19, Dync1li2, Zbtb32, Filip1l, Grk4, Gm20721, Cnot11, Galnt16, Prelid3a, Prss59, Ppp2r1a,
Mpi, Paqr3, Serac1, Haghl, Ctdp1, Creg1, Atp8b2, Dis3l2, Cyld, Net1, H2-Ob, Uqcc4, Lrrc4, Zfp62, Enpp5, Gstcd, Gmeb1, Maip1, Pwp1, Ttc34, Serpinf1, Apol7e, 2700049A03Rik, Zfp318, Mre11a,
Xylt2, Rpl13a, Hnrnpdl, Lsr, Adck5, Fnbp1, Sack1e, Tctn3, Incenp, Lrp10, Akap10, Atp4a, Ovgp1, Pheta2, Zbtb34, Atg2a, Cracr2b, Haus6, Coq6, Sox12, Unc5cl, Ube2l3, Ggta1, Ezh2, Myo10,
Bbs1, Ifi27, Tcaf1, Cox8a, Smim11, Igkv1-135, Cdc42ep3, Pi4ka, Pskh1, Xbp1, Polg, Pld4, Zfp786, Ift70a2, Ect2l, Slc35a3, Gm10803, Kif2c, Ap1s1, Tceanc2, Sike1, Tank, Hlf, 9430015G10Rik, Or5m11b,
Necap2, Asphd2, Zmym1, Kidins220, Cep170b, Mrpl15, Gse1, Eml3, Or4a2, Trav17, Sesn1, Or4c15, Bsn, Prpf31, Jarid2, Lin54, Mgat1, Psmb2, Atic, Mindy3, Ferry3, Nt5m, Ighv1-69, Smim8, Mmd,
Bop1, Dcun1d1, Ppil4, Erh, Sun5, Nectin4, Lmbr1l, Zfp958, Golga4, Ddx49, Inpp5a, Apex1, Rab27a, H2ac7, Scamp2, Mpst, Rad17, Dus1l, H2ac13, Mef2c, Myc, Tvp23a, Fam162a, Zbtb11, Rusc1,
Psmd2, Sinhcaf, Mlph, Rab18, Dtx4, Dip2c, Nme4, Prune1, Rgl1, Map3k3, Golgb1, Tut1, Ndufb8, Ube2j2, Naip5, Snrnp200, Rundc3b, Zmym2, Nap1l1, Fam13b, Acbd5, Trgj2, Col15a1, Senp5, Kcnb1,
Tfpt, Ifi214, Traf3ip2, Ndufc2, Cstb, Cxcl10, Klrb1c, Yy1, Gorab, Rpgrip1l, Zfp276, Boll, Rubcn, Ccdc9, Spdl1, Plcb4, Tgif2, Gk5, Srsf3, Sar1b, Aim2, Tmem184c, Pnma1, Plek2, Psma4,
Snrpf, Cfap54, H2-K1, Dcaf1, Pgk1, Pym1, Eef1akmt2, Gm11114, Sdf2l1, Cldn11, Xiap, Mdm2, Gtpbp8, Gabpa, Gm20695, Atp6v0a4, Med26, Ctu2, Dusp1, Zdhhc8, Kin, Thoc1, Setx, Foxa3, Klhl7,
Eif3g, Ago2, Oscar, Wdr18, Adamts7, Smad4, Cul2, Xpo7, Pabir1, Tmem131l, U2af1l4, Tcam1, Gapt, Lrrc8a, Pdzrn4, Os9, Nod1, Disp1, Cdc14b, Trp53bp2, Dnajc11, Trim21, Tet2, Igkc, Dot1l,
Deaf1, Atp5f1b, Ncapg2, Cep250, Mfap3l, Exosc3, Rcn1, Tcf4, Sat1, Trnau1ap, Prps2, Nfx1, Txndc17, Trir, Ccdc97, Tmem140, Slc37a1, Zscan12, Apbb1, Dsg1c, Il15ra, Mtcl2, Ilkap, Nr1h3, Btbd8,
Pdhb, Tmem255b, Sfxn1, Hmgcs1, Galnt10, Vmn1r175, Mthfd1, Rhot2, Ngdn, Abhd3, Prkag1, Zfp459, Drosha, Top3a, Gmds, Abl2, Gimap1, Ercc6l2, Ubxn6, Nuggc, Atp10b, Bend5, Lrp2bp, Akr1e1, Maf1,
Mrps18a, Tmcc1, Ccdc137, Rnf216, Ehd2, Ythdf2, Acat1, Carm1, Cd46, Ethe1, Slc25a3, Cd1d1, Ldhd, Slc35c1, Acot2, Son, Zfp266, Ibtk, Zbed6, Rogdi, Mipep, Apoo, Clybl, Dcaf13, Slc9a5,
Pcbd2, Relt, Polq, Pdlim2, Dvl1, Timp2, Ncapg, Hbb-bh1, Yif1a, Cul9, Lhx9, Zscan18, Churc1, Gars1, Med27, Gm9958, Ftcd, Sgf29, Dhx9, Slc38a12, Zp2, Prss16, Tbc1d1, Ncoa2, Hmgcl,
Zfp322a, Tmem216, Rpusd4, Mapkapk2, Shisa7, Rdh11, Adpgk, Slc4a2, Dennd6a, Nol11, Mterf4, Fgfr2, Gatad1, Cybb, Zmat3, Ptpn2, Zfp945, Plppr1, Fbxw9, Srgn, Fktn, Polr2j, Zfp536, Spg11, Tyrp1,
Gpc2, Pax5, Iglj4, Slc35a2, Lnpk, L2hgdh, Serhl, Celsr1, Smarcd1, Glod4, Sys1, Foxj1, Acaca, Tmem161a, Fjx1, Lag3, Dcaf5, Arhgap19, Mov10, Tbc1d4, Aldh18a1, Skint4, Nae1, Slc4a8, Irgm2,
Prr13, Dennd2a, Pgm5, Rpl34, Dnajc7, Nlgn1, Btnl1, Trdv2-2, Mkrn2, Tgs1, Krtap4-2, Lgalsl, Manba, Wfdc15b, Zfyve19, Ntrk2, Klf14, Atf3, Gpn3, Angptl2, Dnah12, Bcl7c, Tsen2, Stk4, Usp53,
Grin3a, Rad52, Or8c15, Tbc1d24, Or6c212, Sms, Mrpl17, Aldh16a1, Igsf23, Ltv1, Stag1, Hprt1, Espl1, Acot8, Ift22, Mtnd5, C1galt1c1, Trim40, Mapk8ip2, Unc50, Siva1, Rnf220, Cdc6, Aktip, Nuf2,
Ighv2-7, Pcca, Orc2, Klhl25, Dnhd1, Mcm3, Prkcd, Usp32, Myb, Pus7l, Actr10, Zfp982, Or56b35, Sidt2, Orai1, Map3k6, Pphln1, Piwil4, Nudt5, Slc35e3, Or4f57, Optn, Usp3, Ston2, Appl1,
Ccdc191, Urod, Nck2, Nit2, Mrm1, Eef1e1, Mak16, Gpr160, Zbtb35, Zfp385b, Borcs8, Or51aa5, Nedd4, Dars2, Zfp874a, Mfsd6l, Traf4, Dlg1, Ufd1, Nim1k, Zgrf1, Vrk1, Frmd4a, Phyh, Krtap6-6,
Cherp, Selenoo, Pde4b, Homez, 2310022A10Rik, Rps24, Or6y1, Apobec3, Pld3, Repin1, Cfap410, Sfmbt1, Trim32, Dhrs9, Spata2, Sox8, Dusp2, Aimp2, Ccdc78, Mcm9, Lrriq3, Aar2, Gemin7, Selplg, Ubp1,
Atg5, Fmnl3, Vldlr, Or12k7, Foxk2, H2ac8, Fgf20, Fam227b, St13, Parg, Gm3086, Fbp1, Hk1, Hadha, Rit1, Mrpl40, Ndrg1, Mapt, Pop1, Ighv1-71, Kctd7, Cd19, Washc4, Xpnpep1, Slc39a14,
Mapk1, 9030612E09Rik, Catsperg1, Gm3336, Gtf2i, Sptssa, Sned1, Nav2, Acvr1c, Krtap3-2, Ankib1, Zfp69, Zfp346, Ifngr2, Ergic2, Ifi209, B430218F22Rik, Rnf170, Idi1, Zfp2, Dusp16, Aars1, Grb14, Zfp280b, Igkv4-92,
Srsf5, Pitpna, Dhx8, Rpl13, Slc31a2, Pomgnt1, Pnpla8, Trp53inp2, Armc1, Rnf6, Steap2, Pigx, Ccdc38, Catsper2, Tsnax, Rnf19a, Or52i2, Olfml3, Desi2, Ppp2r3d, Rpain, Arpc3, Ighv14-1, Nagpa, Slc25a46,
Dnm1, Ankmy1, Pafah1b1, Atrip, Alkbh7, Adprm, Zfp800, Fzr1, Epo, Ptpn6, Rbm15b, Cyb5b, Sgo1, Msmo1, Mei4, Bcas3, Uqcc3, Psmd8, Wscd1, Hook2, Zfat, Col4a6, Madd, Fancl, Traf1,
Pcgf5, Slc39a11, Lrrc46, Gmnn, Hdgfl2, Gm28557, Proser1, Pigt, Dbr1, Cdk12, Cgrrf1, Tacc1, Rps19bp1, Or8b9, Anxa11, Bmp1, Vmn1r15, Gltp, Orc1, Ttc23, Eri3, Slc22a23, Nemf, Piga, Tmem41b,
Pfkp, Bfsp1, Msh3, Igkv10-95, Apc, Mapk3, Spcs1, Ociad1, Lipt2, Ggnbp1, Git1, Or6b6, Phc2, Efcab11, Tmem167b, Frs3, Cnot10, Iglj1, Cop1, Hps4, Rangap1, Spata3, Prdm11, Ttc3, Dram1,
Zfp609, Gm8369, Lsm6, Ncoa7, Dock3, Stk3, Il6st, Plekhg2, Gatad2a, Rpl10, Tfrc, Pip4k2c, Smim43, Rpl27, Rab11fip5, Mon1b, Rpia, Gm10663, Washc2, Srrm3, Cox6c, Chd8, Yjefn3, Osgin1, Ralbp1,
Hexa, Lmtk2, Slc19a1, Hsd17b14, Nmd3, Coq10b, Top3b, Mapk14, Zcchc8, Fam168a, Cetn4, Zfp668, Rrbp1, Wdr74, Trim30a, Rab10, Rplp1, Nsun4, Tle1, Sez6l2, Zc3h11d, Or6c207, Serpina11, Slc25a40, Smpd2,
Zfp451, Psme4, Tmem192, Kif15, Vmn2r120, Pdpr, Jchain, Or4c105, Prkca, Loxl3, Or8a1b, Stx5a, Rexo4, Mxi1, Dram2, Arhgef16, Tbc1d31, Ttc39d, Grap2, Prkcb, Slc38a3, Frat2, Rab2a, Naa10, Rbsn,
Hmgn5, Lrrc27, Sec63, Fastkd2, Sgsh, Ncbp2, Prrc2c, Derpc, Cpped1, Tmem156, Prss12, Srcin1, Mmp17, Rad54b, Arih1, Cox7b, Zfp407, Lypla1, Rnf169, Tbxa2r, Pstk, Bmpr1a, Mapre3, Slc6a12, Fanci,
Gamt, Spryd7, Tgfb3, Ero1b, Nfkb1, Tsr2, Prdm10, Adgre5, Gtf2a2, Cdc45, Gchfr, Uspl1, Tfg, Spg21, Gm28778, Dhx40, Tmem106b, Gm38303, Crcp, Tmem101, Kpnb1, Eef1akmt1, Zfp207, Fgf7, Rmnd5b,
Mtnd4, Lyn, Dnajc17, Haus3, Actr2, Lcmt1, Tead2, Arhgap4, Crip2, Creb3l2, Cog6, Icos, Wasf2, Mrps9, Ncaph, Wars2, Cpt1c, Glb1l, Col27a1, Kat6b, Slc39a13, Cers4, Or9g19, Kifbp, Xpr1,
Rbm48, B3gat3, Or2f2, Ikzf5, Ablim1, Ddit4l, Pycr3, Drc8, Ncoa4, Aqp6, Nrtn, Cyren, Akt2, Nudcd2, Dazap2, Mllt10, Cog5, Pygb, Prim2, Or5b95, Fyttd1, Rpl36a, Jade1, Mrpl42, Ccdc186,
Vmn1r9, Trim27, Pars2, Hdgf, Stambpl1, Shmt2, Zc3h6, Kdm3b, Hddc3, Wdsub1, Spef1l, Hsdl1, Cnot8, Zfp157, Stk38, Tubgcp3, Tmem68, Isl2, Crybg2, Tcf3, Zkscan5, Ell2, Scoc, Magi2, Dnajc1,
Afg3l1, Rack1, Ttf2, Ppp1r2, Gatm, Cish, Krtap13-1, Iqch, Ark2n, Reps1, Foxj2, Rad1, Ddx55, Pradc1, 4931422A03Rik, Arl4d, Cant1, Tspyl1, Esd, Herpud1, Plekha2, Ndufb2, Ppip5k2, Ighg2b, Tbca,
Brf1, Ighv1-85, Scrib, Hif3a, Abcg3, Mtbp, Eml6, Ccdc172, Gm15446, Stk25, Snapc2, Zfp282, Kif16b, Iscu, Upp2, Vps28, Dnajb3, Cdc26, Ighv1-64, Fgfr3, Tasor2, Rell2, Hps5, Kmt2b, Gtf2e2,
Syde1, Dab2ip, Tle6, Polr3k, Numb, Rskr, Acvrl1, Nsun6, Dusp10, Cipc, Slc1a6, Synpo2, Hemgn, Amz2, Tm4sf19, Cnppd1, Il10, Fblim1, Map2k4, Lipo3, Ift38, Gtf3c6, Ppm1h, Mrc2, Trappc13,
Rab26, Defb14, Txnip, Hgsnat, Bloc1s3, P2ry2, Narf, Or10al6, Mindy1, Rab40b, Triap1, Dgkq, Cpt2, Dexi, Nek4, Arsa, Pxmp4, Gm20518, Dnmbp, Alcam, Cog7, Snrpg, Or2y8, Rxylt1, Wdr4,
Mxd1, Or2m12, Dlgap2, Aacs, Ech1, Acy3, Ogfr, Ap3s2, Frem1, Lgr4, R3hcc1, Usp31, Ciao2b, Prmt2, Poc5, Ubfd1, Atp6v0d1, Ndufb9, Nob1, Gpr37, Ndufs4, Med31, Rasgef1b, Fbxl9, Ptcd3,
Srpk1, Nudt8, Cox19, G3bp2, Arhgef4, Naa16, Ctsl, Lpcat2, Pacc1, Slc30a3, Chmp7, Poln, Twf2, Atp6v1c1, Rgs9, Dbndd2, Pla2g6, Ubqln4, Zcchc9, Rnf41, Meaf6, Or5w22, Gm10118, Lins1, Pcbp2,
Or6z6, Atp1b3, B230307C23Rik, Fkbp1a, Vps18, Pcmt1, Zfp91, Ift140, Cers2, Scaf8, Meig1, Ipo13, Pwp2, S100a6, Wdfy2, Rnf10, Rbm4, Mylip, Dtwd2, Chp1, Ykt6, Usp6nl, Rab30, Ell, Tfcp2,
Nsg2, Plekha6, Dpm1, Asb4, Gba2, Ganc, Smurf1, Zfp354c, Shld1, Sub1, Mtch2, Zdhhc24, Kif14, Upk3bl, Stt3a, Nudcd3, Stoml1, Tomm7, Ptbp3, Ebf4, Nploc4, Mctp1, Gcc2, Itpkc, Wdr5,
Evi5l, Nol4l, Llgl2, Fam111a, Mitd1, Lrrc71, Med13, Jtb, Cenatac, Panx1, Gm42957, Cd164, 6430548M08Rik, Has2, Vdac3, Gpat4, Cask, Cerk, Gbp4, Rasgrp2, Vkorc1, Wdr38, Scrn2, Adsl, F11r,
Tmem169, Chaf1a, Exoc4, Rhbdd3, Alox12e, Hes6, Ccdc136, Tubgcp4, Ptms, Amn1, Slco5a1, Scube3, Wnk4, Cbx5, Abcg1, Cinp, Rab11fip1, Ggcx, Gm867, Aplp2, Pcdh1, Osbpl1a, Gm10715, Gtpbp3, Sema4d,
Telo2, Idh3a, Tbc1d16, Toe1, Cct5, Gm12728, Troap, Tafa3, Bpnt1, Eif3e, Fip1l1, Tcea2, Ythdf3, Bmf, Foxn2, Ddx59, Pdpn, Snx32, Sp2, Nfrkb, Aldh5a1, Akt1s1, Hyal5, Rp9, Kcng3,
Ak2, Nup160, Gpr183, Or51a39, Ahctf1, Surf2, BC029722, Tprg1l, Dnajb13, Map1lc3a, Spata17, Snai1, Pet100, Rapgef3, Pole4, Phospho2, Fbln7, Zmat1, Ubqln2, Pigr, Sdr9c7, Naa20, Lpp, Knl1, Ift122,
Ints11, Dnaaf19, Gstm4, Antxr1, Tatdn1, Mettl27, Zmat2, Ighv1-31, Dock9, Ppif, Naa30, Mbd5, Dennd2c, Cep104, Dnajc5b, Ric1, Tmem41a, Zfp386, Sumf2, Chga, Mthfd2, Myof, Ren1, Cdc50a, Dmac1,
Myo1b, Mvk, Entpd6, Mocs1, Smpd4, Zfyve1, Alad, Vamp4, Gdi2, Pih1d2, Nkain4, Cars1, Fbxo24, Tapbp, Ttc12, Slc7a5, Riok2, Zwint, Mgst2, Efcab5, Clgn, Cetn2, Zfp568, Lrrc28, Hexim1,
Hus1, Armc8, Or6c215, Polr3d, Khsrp, Dnpep, Ighv1-39, Camk1d, Zzef1, Znhit6, Camsap2, Ddx23, Iftap, Dzank1, Csnk2a2, Hspa1b, Baz2b, Arl5a, Trappc14, Nf2, Pinlyp, Rpl28, Pxn, Xkr8, Kiaa1522,
Cnpy4, Mapk15, Stap2, Glrx2, Cyb561a3, Cth, Rbm26, Vav1, Pbld2, Vps35, Pnkp, Pgm2l1, Dnai4, Cdca5, Ap5s1, Jdp2, Rngtt, Mia2, Ppp1r9b, Sgtb, Pbrm1, Ppp4r1, Nucleolin, Papolg, Lrrc7,
Ighv1-9, Chrna9, Cited2, Hectd4, E2f6, Ighv1-55, Lsp1, Rpl18a, Pear1, Commd1b, Foxc1, Polr3b, Aaas, Ccl3, Gpr174, Nfic, Armcx6, G6pc3, Cox7a2, Prss38, Ighv5-2, Svip, Cox11, Selenoi, Ttc36,
Blmh, Cd36, Gm28434, Fam151b, Ptpn12, Slc25a17, Fbxo5, Bbc3, Lemd3, Tmem107, Gorasp1, Mrps31, Ralgapa1, Arhgap24, Iffo2, P2rx7, Lamb3, Snx8, Pank2, Sirt4, Glipr1, Prpf3, Cd247, Prss30, Naa35,
Ndufaf8, Vps13b, Tmed2, Ing4, Ythdc1, Ndst4, Or51d1, Sufu, Uggt1, Tspyl4, Fam89a, Llph, Marf1, Zfp865, Dnajc14, Klhl11, Ighv9-2, Hpdl, Smad2, Snx7, Tnfrsf9, Arrdc1, Stk35, Abcg2, Kdm4b,
Dpm3, Or10ag54, Thada, Rab8a, Tspo, Arhgap12, Psmc3, Ptp4a2, Nmral1, Fbxo47, Rnf146, Lrpprc, Ist1, Ubox5, Psmd14, Chil4, Vti1b, Lrch1, Sec22b, Ighv1-58, Def6, Vps53, Snx10, Kcnj2, Tent5b,
Hoxb4, Zfp521, Rab3ip, Klc1, Miox, Rps20, Fam53a, Mrpl14, Rps29, Tbpl1, Tet3, Pes1, Taf8, Mrtfa, Srprb, Anln, Cenpx, Cdnf, Mlst8, Vps9d1, Gmip, Vamp1, Usp49, Nme6, Rex1bd,
Flii, Or5l13, Prl6a1, Dlg2, Wapl, Osgep, Tmprss15, Arnt, Fbxw11, Dhdh, Kcng1, Iars2, Or6k14, Slitrk5, Gm28036, Ighv5-9-1, Pfn1, Spaca1, Rhbdl2, Yod1, Rai1, Cbln4, Rrm2b, Glcci1, Mydgf,
Aqp3, 4930523C07Rik, Nt5c3b, Kiaa0895, C730034F03Rik, Anxa1, Atp13a3, Igkv5-39, Rbm17, Kcnj1, Lyrm9, Rabl6, Efcc1, Clec11a

Transcription factor: Rad51 (RAD51 recombinase)
